Organism: Homo sapiens
Source: Enrichr library UK Biobank GWAS v1
Set type: genes mapped to variants associated with a trait
Resource: https://www.ukbiobank.ac.uk/tag/gwas/

Genes (23):
- CAV1 (caveolin 1)
- FGF13 (fibroblast growth factor 13)
- SH3PXD2A (SH3 and PX domains 2A)
- AOPEP (aminopeptidase O (putative))
- TBX5 (T-box transcription factor 5)
- TMIGD2 (transmembrane and immunoglobulin domain containing 2)
- PITX2 (paired like homeodomain 2)
- RPL3L (ribosomal protein L3 like)
- PKD2L2 (polycystin 2 like 2, transient receptor potential cation channel)
- FBXO32 (F-box protein 32)
- CASQ2 (calsequestrin 2)
- MYH6 (myosin heavy chain 6)
- TTN (titin)
- NTMT2 (N-terminal Xaa-Pro-Lys N-methyltransferase 2)
- NEURL1 (neuralized E3 ubiquitin protein ligase 1)
- ZFHX3 (zinc finger homeobox 3)
- WIPF1 (WAS/WASL interacting protein family member 1)
- GBF1 (golgi brefeldin A resistant guanine nucleotide exchange factor 1)
- KCNN3 (potassium calcium-activated channel subfamily N member 3)
- PPFIA4 (PPFI scaffold protein A4)
- SPATS2L (spermatogenesis associated serine rich 2 like)
- SCN5A (sodium voltage-gated channel alpha subunit 5)
- ERRFI1 (ERBB receptor feedback inhibitor 1)

Set: Cardiac arrhytmias COPD co-morbidities CARDIAC ARRHYTM
